posterior neural rod
Danio rerio, Alliance of Genome Resources curated wild-type expression

Posterior portion of the neural rod that gives rise to the posterior neural tube.

Identifier: ZFA:0007030
Parent terms: is a anatomical entity; is a portion of tissue; part of neural rod
Child terms with annotated genes: spinal cord neural rod (37); hindbrain neural rod (57)
Aspect: zebrafish anatomy

Genes expressed here (6):
- pkd1b (polycystic kidney disease 1b): (Segmentation:5-9 somites, RNA in situ) PMID:28271061
- zic2b (zic family member 2 (odd-paired homolog, Drosophila) b): (Segmentation:5-9 somites, RNA in situ) PMID:23665173
- irx1a (iroquois homeobox 1a): (Segmentation:5-9 somites, RNA in situ) PMID:17685478
- gli1 (GLI family zinc finger 1): (Segmentation:5-9 somites, RNA in situ) PMID:12620981
- zbtb16a (zinc finger and BTB domain containing 16a): (Segmentation:5-9 somites, RNA in situ) PMID:20080956
- her2 (hairy-related 2): (Segmentation:5-9 somites, RNA in situ) PMID:25446033

Further genes annotated to more specific terms (84):
- prdm16 (PR domain containing 16)
- egr2b (early growth response 2b)
- crabp2a (cellular retinoic acid binding protein 2, a)
- lhx1a (LIM homeobox 1a)
- cldn5a (claudin 5a)
- qkib (QKI, KH domain containing, RNA binding b)
- nr2f2 (nuclear receptor subfamily 2, group F, member 2)
- etv5a (ETS variant transcription factor 5a)
- meis2a (Meis homeobox 2a)
- nkd1 (NKD inhibitor of WNT signaling pathway 1)
- wnt1 (wingless-type MMTV integration site family, member 1)
- mnx2a (motor neuron and pancreas homeobox 2a)
- sox21a (SRY-box transcription factor 21a)
- sema3aa (sema domain, immunoglobulin domain (Ig), short basic domain, secreted, (semaphorin) 3Aa)
- hgfb (hepatocyte growth factor b)
- lrrtm1 (leucine rich repeat transmembrane neuronal 1)
- auts2a (activator of transcription and developmental regulator AUTS2 a)
- peli1b (pellino E3 ubiquitin protein ligase 1b)
- hoxd4a (homeobox D4a)
- ncam1a (neural cell adhesion molecule 1a)
- cyp26b1 (cytochrome P450 family 26 subfamily B member 1)
- phox2a (paired like homeobox 2A)
- appb (amyloid beta precursor protein b)
- fgfr3 (fibroblast growth factor receptor 3)
- pax7b (paired box 7b)
- gsx1 (GS homeobox 1)
- rsph9 (radial spoke head component 9)
- auts2b (activator of transcription and developmental regulator AUTS2 b)
- fosl2 (FOS like 2, AP-1 transcription factor subunit)
- raraa (retinoic acid receptor, alpha a)
- scrt1a (scratch family zinc finger 1a)
- meis1b (Meis homeobox 1 b)
- cicb (capicua transcriptional repressor b)
- pcdh18b (protocadherin 18b)
- dcc (DCC netrin 1 receptor)
- pax2a (paired box 2a)
- atr (ATR checkpoint kinase)
- fosaa (Fos proto-oncogene, AP-1 transcription factor subunit a)
- etv4 (ETS variant transcription factor 4)
- wnt3a (wingless-type MMTV integration site family, member 3A)
- nr2f5 (nuclear receptor subfamily 2, group F, member 5)
- mdkb (midkine b)
- fosab (Fos proto-oncogene, AP-1 transcription factor subunit b)
- ncam1b (neural cell adhesion molecule 1b)
- rsph4a (radial spoke head component 4A)
- akt1 (AKT serine/threonine kinase 1)
- mnx1 (motor neuron and pancreas homeobox 1)
- pax6a (paired box 6a)
- pcdh18a (protocadherin 18a)
- dbx1a (developing brain homeobox 1a)
- tshz3a (teashirt zinc finger homeobox 3a)
- cyp26c1 (cytochrome P450 family 26 subfamily C member 1)
- mcm2 (minichromosome maintenance complex component 2)
- dachb (dachshund b)
- dkk1b (dickkopf WNT signaling pathway inhibitor 1b)
- irx3a (iroquois homeobox 3a)
- fignl2 (fidgetin like 2)
- hgfa (hepatocyte growth factor a)
- hoxb4a (homeobox B4a)
- pcdh19 (protocadherin 19)
- atoh8 (atonal bHLH transcription factor 8)
- neurog1 (neurogenin 1)
- hoxa4a (homeobox A4a)
- fgfr1a (fibroblast growth factor receptor 1a)
- tbx2b (T-box transcription factor 2b)
- dacha (dachshund a)
- fgfr2 (fibroblast growth factor receptor 2)
- fstl1b (follistatin like 1b)
- ebf2 (EBF transcription factor 2)
- hoxb1a (homeobox B1a)
- nkx6-1 (NK6 homeobox 1)
- en2a (engrailed homeobox 2a)
- rgma (repulsive guidance molecule BMP co-receptor a)
- neo1a (neogenin 1a)
- zic4 (zic family member 4)
- oc90 (otoconin 90)
- dbx1b (developing brain homeobox 1b)
- met (MET proto-oncogene, receptor tyrosine kinase)
- etv5b (ETS variant transcription factor 5b)
- fgf8a (fibroblast growth factor 8a)
- fsta (follistatin a)
- isl1a (ISL LIM homeobox 1a)
- fbrsl1 (fibrosin like 1)
- her4.1 (hairy-related 4, tandem duplicate 1)
